# NAD+-protein-arginine ADP-ribosyltransferase activity

Organism: Rattus norvegicus
Source: Gene Ontology annotations
Aspect: molecular function
Evidence codes: IEA electronic annotation; ISO sequence orthology; ISS sequence or structural similarity

Catalysis of the reaction: L-arginyl-[protein] + NAD+ = H+ + (ADP-D-ribosyl)-L-arginyl-[protein] + nicotinamide.

Genes annotated directly (7):
- Arf4 (ARF GTPase 4): enables, IEA; ISO
- Art1 (ADP-ribosyltransferase 1): enables, IEA
- Art2b (ADP-ribosyltransferase 2b): enables, IEA; ISS
- Art3 (ADP-ribosyltransferase 3): enables, IEA
- Art4 (ADP-ribosyltransferase 4): enables, IEA
- Art5 (ADP-ribosyltransferase 5): enables, IEA; ISO
- Sirt6 (sirtuin 6): enables, IEA; ISO

Identifier: GO:0106274
Synonyms: NAD(+):L-arginine ADP-D-ribosyltransferase activity; NAD(P)(+)--arginine ADP-ribosyltransferase activity; NAD(P)+:L-arginine ADP-D-ribosyltransferase activity; peptidyl-arginine ADP-ribosylation activity; protein-arginine ADP-ribosyltransferase activity
Parent terms: is a NAD+-protein mono-ADP-ribosyltransferase activity
